# PD230376

Organism: Homo sapiens
Source: Probes & Drugs

Targets (5):
- POLB (DNA polymerase beta): biochemical pActivity 4.45
- THRB (thyroid hormone receptor beta): biochemical pActivity 7.0
- FTL (ferritin light chain): biochemical pActivity 4.8
- MAPT (microtubule associated protein tau): biochemical pActivity 4.4
- TDP1 (tyrosyl-DNA phosphodiesterase 1): biochemical pActivity 4.1
